PMC5332411 F3
Homo sapiens, Enrichr library PFOCR Pathways 2023

Study: PMC5332411
Set type: genes read from a pathway figure of a published paper
Resource: https://pfocr.wikipathways.org/

Genes (24):
SOCS4, TYK2, CISH, IRF8, PIAS2, IFNAR2, SOCS2, STAT6, IRF3, STAT2, PIAS1, IRF6, PIAS4, IRF7, IRF2, JAK1, IRF4, PIAS3, JAK3, SOCS3, JAK2, STAT3, STAT4, IRF9
